# transepithelial chloride transport

Organism: Mus musculus
Source: Gene Ontology annotations
Aspect: biological process
Evidence codes: IBA biological aspect of ancestor; IDA direct assay; IEA electronic annotation; IMP mutant phenotype; ISO sequence orthology

The directed movement of chloride ions from one side of an epithelium to the other.

Genes annotated directly (10):
- P2ry4 (pyrimidinergic receptor P2Y, G-protein coupled, 4): acts upstream of or within, IDA PMID:11259526 | involved in, IEA
- Slc12a2 (solute carrier family 12, member 2): involved in, ISO
- Clcn7 (chloride channel, voltage-sensitive 7): involved in, IBA; IEA; ISO
- Best1 (bestrophin 1): involved in, IEA; ISO
- Ostm1 (osteopetrosis associated transmembrane protein 1): involved in, IEA; ISO
- Cftr (CF transmembrane conductance regulator): involved in, ISO
- P2ry6 (pyrimidinergic receptor P2Y, G-protein coupled, 6): acts upstream of or within, IDA PMID:11259526
- Slc26a6 (solute carrier family 26, member 6): involved in, IMP PMID:22895259; IDA PMID:11459928; ISO
- Clcnka (chloride channel, voltage-sensitive Ka): involved in, IMP PMID:9916798; IEA
- Clcnkb (chloride channel, voltage-sensitive Kb): involved in, IMP PMID:27335120; IEA

Identifier: GO:0030321
Parent terms: is a chloride transport; is a transepithelial transport
